regulation of asymmetric protein localization involved in cell fate determination
Drosophila melanogaster, Gene Ontology annotations

Any process that modulates the frequency, rate or extent of asymmetric protein localization involved in cell fate determination.

Identifier: GO:1904785
Synonyms: regulation of asymmetric protein localisation involved in cell fate determination; regulation of asymmetric protein localization involved in cell fate commitment; regulation of asymmetric protein localization resulting in cell fate commitment; regulation of cell fate commitment, asymmetric protein localization
Parent terms: is a regulation of protein localization; is a regulation of cell fate determination
Regulates: regulates asymmetric protein localization involved in cell fate determination
Aspect: biological process
Evidence codes: IMP mutant phenotype

Genes annotated directly (1):
- Ptpa (Phosphotyrosyl phosphatase activator): involved in, IMP PMID:26586222
